# msh5

Organism: Homo sapiens
Source: Harmonizome dataset GeneRIF Biological Term Annotations
Set type: biological term
Association: gene-biological term associations from literature-supported statements describing functions of genes
Measurement: association by literature curation

mutS homolog 5. This gene encodes a member of the mutS family of proteins that are involved in DNA mismatch repair and meiotic recombination. This protein is similar to a Saccharomyces cerevisiae protein that participates in segregation fidelity and crossing-over events during meiosis. This protein plays a role in promoting ionizing radiation-induced apoptosis. This protein forms hetero-oligomers with another member of this family, mutS homolog 4. Polymorphisms in this gene have been linked to various human diseases, including IgA deficiency, common variable immunodeficiency, and premature ovarian failure. Alternative splicing results multiple transcript variants. Read-through transcription also exists between this gene and the downstream chromosome 6 open reading frame 26 (C6orf26) gene. [provided by RefSeq, Feb 2011] (NCBI Entrez Gene Database, 4439)

Genes (5):
- MSH4 (mutS homolog 4)
- MLH3 (mutL homolog 3)
- XPO1 (exportin 1)
- MSH5 (mutS homolog 5)
- HLA-DRB1 (major histocompatibility complex, class II, DR beta 1)
